L-arginine N-succinyltransferase activity
Escherichia coli K-12, Gene Ontology annotations

Catalysis of the reaction: succinyl-CoA + L-arginine = N2-succinyl-L-arginine + CoA + H+.

Identifier: GO:0008791
Parent terms: is a N-succinyltransferase activity; is a amino acid acyltransferase activity
Aspect: molecular function
Evidence codes: IEA electronic annotation

Genes annotated directly (1):
- astA (arginine N-succinyltransferase): enables, IEA
